Organism: Sus scrofa
Source: Gene Ontology annotations
Aspect: biological process
Evidence codes: IBA biological aspect of ancestor; IEA electronic annotation

Genes annotated directly (4):
- DTD1 (D-aminoacyl-tRNA deacylase 1): involved in, IBA; IEA
- DALRD3 (DALR anticodon binding domain containing 3): involved in, IEA
- DTD2 (D-aminoacyl-tRNA deacylase 2): involved in, IBA
- RARS2 (arginyl-tRNA synthetase 2, mitochondrial): involved in, IEA

Further genes annotated to more specific terms (175):
A0A5G2QGV3, A0A5G2QJQ4, AARS1, AARS2, AARSD1, ADAT1, ADAT2, ALKBH1, ALKBH8, BCDIN3D, CALN1, CARS1, CARS2, CDK5RAP1, CDKAL1, CLP1, CTU1, CTU2, DARS1, DARS2, DTWD1, DTWD2, DUS1L, DUS2, DUS3L,
DUS4L, EARS2, ELAC1, ELAC2, ELP1, ELP2, ELP3, ELP4, ELP5, ELP6, EPRS1, EXOSC2, EXOSC3, EXOSC7, EXOSC8, EXOSC9, F1S0K0, FARS2, FARSA, FARSB, FTSJ1, GARS1, GATB, GATC, GON7,
GTPBP3, HARS1, HARS2, HSD17B10, IARS1, IARS2, KARS1, KTI12, LAGE3, LARS1, LARS2, LOC100156985, LOC100514282, LOC100516084, LOC102166335, LOC110261142, LRRC47, MARS1, MARS2, METTL1, METTL6, MOCS3, MPST, MTFMT, MTO1,
NARS1, NARS2, NAT10, NSUN2, NSUN3, NSUN6, OSGEP, OSGEPL1, P4HTM, PARS2, POLR2E, POLR2F, POLR2L, POLR3A, POLR3D, POP1, POP4, POP5, POP7, PRORP, PTCD1, PUS1, PUS10, PUS3, PUS7,
PYROXD1, QARS1, QNG1, QRSL1, QTGAL, QTMAN, QTRT1, QTRT2, RARS1, RPP21, RPP25, RPP25L, RPP30, RPP38, RPP40, RPUSD1, RPUSD2, RPUSD4, RTCB, RTRAF, SARS1, SARS2, SEPSECS, SLC35F2, SSB,
Sus scrofa (pig) Nuclear RNase P (ENSSSCG00000020439.2), Sus scrofa (pig) Nuclear RNase P (ENSSSCG00000021726.3), Sus scrofa (pig) Nuclear RNase P (multiple genes), TARBP1, TARS1, TARS2, TARS3, THG1L, THUMPD1, THUMPD3, TP53RK, TPRKB, TRDMT1, TRIT1, TRMT1, TRMT10A, TRMT10B, TRMT10C, TRMT11, TRMT112, TRMT13, TRMT1L, TRMT44, TRMT5, TRMT6,
TRMT61A, TRMT61B, TRMT9B, TRMU, TRNT1, TRPT1, TRUB1, TRUB2, TSEN15, TSEN2, TSEN34, TSEN54, TSLIG1, TYW3, TYW5, URM1, VARS1, VARS2, WARS1, WARS2, WDR4, YARS1, YARS2, YRDC, ZCCHC7

GO term: tRNA metabolic process
The chemical reactions and pathways involving tRNA, transfer RNA, a class of relatively small RNA molecules responsible for mediating the insertion of amino acids into the sequence of nascent polypeptide chains during protein synthesis. Transfer RNA is characterized by the presence of many unusual minor bases, the function of which has not been completely established.
Identifier: GO:0006399
Synonyms: tRNA metabolism
Parent terms: is a RNA metabolic process
Child terms with annotated genes: tRNA processing (122); tRNA transcription (6); tRNA decay (8); tRNA aminoacylation (45); aminoacyl-tRNA metabolism involved in translational fidelity (13)
